# UCUCCCC

Organism: Mus musculus
Source: miEAA, miRBase Seed family mature

microRNAs (1):
mmu-miR-1894-5p
